PMC8390679-41467 2021 25186 MOESM5 ESM.xlsx-SOX2-Unnamed 5 SOX2
Homo sapiens, Enrichr library Rummagene transcription factors

Study: PMC8390679
Set type: gene sets mined from supplementary tables of open-access papers
Resource: https://rummagene.com/

Genes (40):
- ARL4A (ARF like GTPase 4A)
- ATF7IP (activating transcription factor 7 interacting protein)
- BRSK2 (BR serine/threonine kinase 2)
- CBX2 (chromobox 2)
- CCNYL1 (cyclin Y like 1)
- CCNYL2 (cyclin Y like 2 (pseudogene))
- CCNYL3 (cyclin Y like 3 (pseudogene))
- DLGAP3 (DLG associated protein 3)
- DNMT3A (DNA methyltransferase 3 alpha)
- F11R (F11 receptor)
- GALNT3 (polypeptide N-acetylgalactosaminyltransferase 3)
- ICMT (isoprenylcysteine carboxyl methyltransferase)
- JADE1 (jade family PHD finger 1)
- JAKMIP2 (janus kinase and microtubule interacting protein 2)
- KCNN1 (potassium calcium-activated channel subfamily N member 1)
- LDB1 (LIM domain binding 1)
- LFNG (LFNG O-fucosylpeptide 3-beta-N-acetylglucosaminyltransferase)
- LMO4 (LIM domain only 4)
- LRIG1 (leucine rich repeats and immunoglobulin like domains 1)
- MAP3K1 (mitogen-activated protein kinase kinase kinase 1)
- PEX26 (peroxisomal biogenesis factor 26)
- PGM2L1 (phosphoglucomutase 2 like 1)
- PIPOX (pipecolic acid and sarcosine oxidase)
- PRDM14 (PR/SET domain 14)
- PRMT8 (protein arginine methyltransferase 8)
- PTCH1 (patched 1)
- SEL1L3 (SEL1L family member 3)
- SEPHS1 (selenophosphate synthetase 1)
- SLC35B4 (solute carrier family 35 member B4)
- SLC6A8 (solute carrier family 6 member 8)
- SOX2 (SRY-box transcription factor 2)
- STX16 (syntaxin 16)
- SULT2B1 (sulfotransferase family 2B member 1)
- TCF7L1 (transcription factor 7 like 1)
- TGIF1 (TGFB induced factor homeobox 1)
- THBS2 (thrombospondin 2)
- TMEM35A (transmembrane protein 35A)
- TMX1 (thioredoxin related transmembrane protein 1)
- ZFP57 (ZFP57 zinc finger protein)
- ZNF462 (zinc finger protein 462)
